Organism: Mus musculus
Source: Mouse Genome Informatics, Mammalian Phenotype annotations of single-gene genotypes

Genes whose perturbation gives this phenotype (4):
- Abcg2 (ATP binding cassette subfamily G member 2 (Junior blood group)): Abcg2<tm1.1Ssf>/Abcg2<tm1.1Ssf> PMID:23954234
- Uros (uroporphyrinogen III synthase): Uros<tm3Rjde>/Uros<tm3Rjde> PMID:16532394; Uros<tm2Rjde>/Uros<tm3Rjde> PMID:16532394; Uros<tm1Rjde>/Uros<tm3Rjde> PMID:16532394; 1 more
- Ireb2 (iron responsive element binding protein 2): Ireb2<tm1.1Eal>/Ireb2<tm1.1Eal> PMID:24896637
- Fech (ferrochelatase): Fech<m1Pas>/Fech<m1Pas> PMID:1939658; Fech<m1Pas>/Fech<tm1.1(FECH*)Emi> PMID:28093505

Further genes annotated to more specific terms (11):
- Ank1 (ankyrin 1, erythroid)
- Cpox (coproporphyrinogen oxidase)
- Exoc6 (exocyst complex component 6)
- Heph (hephaestin)
- Hmbs (hydroxymethylbilane synthase)
- Kcna1 (potassium voltage-gated channel, shaker-related subfamily, member 1)
- Kit (Kit proto-oncogene receptor tyrosine kinase)
- Kitl (kit ligand)
- Slc11a2 (solute carrier family 11 (proton-coupled divalent metal ion transporters), member 2)
- Spta1 (spectrin alpha, erythrocytic 1)
- Sptb (spectrin beta, erythrocytic)

Phenotype: increased porphyrin level
elevated concentration of porphyrins or protoporphyrins
Identifier: MP:0004147
Parent terms: is a abnormal porphyrin level
Child terms with annotated genes: porphyria (6); increased erythrocyte protoporphyrin level (10)
